Skin Diseases, Infectious
Homo sapiens, DisGeNET, all sources

UMLS: C0037278
Class: Disease or Syndrome

Score 0.1 to 0.3 (1):
SLC9A6

Score below 0.1, mostly text-mined (73):
TLR2, FLG, IL17A, TNF, GAST, GALNS, IL1B, IL4, IL13, FAM3B, PAGR1, DOCK8, ADAM10, ADSS2, CD36, LTB4R, CRK, CRP, MAPK14, CTLA4, EDNRB, EGFR, ELN, F5, FN1,
GAPDH, GRN, HIF1A, HP, HSPD1, IDE, IFNA1, IFNA13, IFNG, IL1A, IL2, IL6, IL9, IL15, LCT, LGALS3, MAP2, MPO, NR4A2, MYO9B, PCP4, PLG, PPARG, MAPK1, RARRES2,
RFC1, STAT3, STAT6, TST, TYR, VWF, AIMP2, CFLAR, GRAP2, CXCL14, AHSA1, CABIN1, RNF19A, POLDIP2, SETD2, IRAK4, TLR7, CD177, TNS3, NBEAL1, AGBL2, RNASE7, COPD
